Phenotype: altered level of substance in cell wall during vegetative growth
Species: Schizosaccharomyces pombe
Database: PomBase single-locus phenotype annotations
Description: A cell phenotype observed in the vegetative growth phase of the life cycle in which the amount of a specific substance measured in the cell wall differs from normal.
Identifier: FYPO:0002627
Synonyms: abnormal level of substance in cell wall during vegetative growth
Parent terms: is a abnormal subcellular component during vegetative growth; is a altered level of substance in cell during vegetative growth; is a altered level of substance in cell wall
Child terms with annotated genes: decreased level of substance in cell wall during vegetative growth (2); increased cell wall polysaccharide level (6)

Genes whose perturbation gives this phenotype (6):
- css1 (inositol phosphosphingolipid phospholipase C Css1): css1-3 (amino_acid_mutation, Not assayed or wild type, microscopy) PMID:11514435; css1-3 (amino_acid_mutation, Knockdown, microscopy) PMID:37792890
- ghs2 (glucosidase): ghs2-2 (amino_acid_mutation, Not assayed or wild type, microscopy) PMID:37792890
- imt2 (mannosyltransferase Imt2): imt2delta (deletion, microscopy) PMID:37792890
- mtl2 (protein Mtl2): mtl2delta (deletion, cell growth assay) PMID:23907979
- ost1 (dolichyl-diphosphooligosaccharide--protein glycosyltransferase Ost1): ost1-3 (amino_acid_mutation, Not assayed or wild type, microscopy) PMID:37792890
- ras1 (GTPase Ras1): ras1delta (deletion, Substance quantification) PMID:8763147

Further genes annotated to more specific terms (7):
- cwh43 (glycosylceramide biosynthesis protein)
- exg2 (glucan glucosidase exg2)
- gms1 (Golgi UDP-galactose transmembrane transporter Gms1)
- kin1 (MARK/PAR-1 kinase Kin1)
- pmr1 (P-type calcium transport ATPase Pmr1)
- rho1 (Rho family GTPase Rho1)
- skb15 (p21-activated protein kinase inhibitor Skb15)
